Organism: Rattus norvegicus
Source: Rat Genome Database, Mammalian Phenotype annotations

Genes whose perturbation gives this phenotype (1):
- Hras (HRas proto-oncogene, GTPase): PMID:14988264

Further genes annotated to more specific terms (2):
Cryba1 Pde6b

Phenotype: abnormal retina apoptosis
change in the timing or the number of cells in the retina undergoing programmed cell death
Identifier: MP:0006072
Synonyms: abnormal retinal apoptosis
Parent terms: is a abnormal apoptosis; is a abnormal eye physiology
Child terms with annotated genes: increased retina apoptosis (1); decreased retina apoptosis (1)
